Organism: Sus scrofa
Source: Gene Ontology annotations
Aspect: molecular function
Evidence codes: IEA electronic annotation

Genes annotated directly (1):
- NTF3: enables, IEA

Further genes annotated to more specific terms (4):
EFNA5 PIK3R1 PLCG1 SHC1

GO term: neurotrophin receptor binding
Binding to a neurotrophin receptor.
Identifier: GO:0005165
Parent terms: is a cytokine receptor binding
Child terms with annotated genes: neurotrophin TRK receptor binding (4)
